# mismatch repair (GO:0006298)

Organism: Danio rerio
Source: FishEnrichr library GO Biological Process GeneRIF Predicted zscore
Set type: genes predicted for the term from their co-expression with genes already linked to it

Genes (104):
actl6a, ajuba, alcamb, anln, arf1, aspm, asz1, aurka, aurkb, bmb, cad, caprin2, ccnb1, ccnb2, ccne1, cdk1, cdk2, cdt1, celf1, cemip2, cnot8, ctcf, ctnna1, ctnnb2, ctsba,
cyp11a1.1, ddx27, ddx39ab, ddx46, dhfr, dld, dpy30, dtl, dvl2, e2f7, eftud2, elavl1a, elavl2, esco2, fbl, fgfr1a, fzd7a, gspt1l, hcfc1a, hdac1, hells, hmmr, jmjd6, kif11, llgl1,
lmo7b, lnx2b, med24, metap2b, micall2a, mkks, mthfd1b, ncapd2, ncaph, nog1, nolc1, nucleolin, nup62l, nusap1, panx1a, pard6gb, pcna, pes1, plk1, polr1c, porcnl, prim1, prmt6, prpf8, rac1a,
racgap1, rad21a, rarab, rbpja, ror2, ruvbl1, ruvbl2, sae1, sass6, selenoh, slc2a10, smad5, smarca4a, smo, smyd5, snai1a, snu13b, ssrp1a, tnpo2a, top2a, ttk, ube2ib, uhrf1, unga, utp25,
vangl2, wee1, wnt8a, yap1
